# type II activin receptor binding

Organism: Rattus norvegicus
Source: Gene Ontology annotations
Aspect: molecular function
Evidence codes: IBA biological aspect of ancestor; IEA electronic annotation; ISO sequence orthology; ISS sequence or structural similarity

Binding to a type II activin receptor.

Genes annotated directly (3):
- Inhba (inhibin subunit beta A): enables, IEA; ISO
- Magi2 (membrane associated guanylate kinase, WW and PDZ domain containing 2): enables, ISS; IBA; ISO
- Synj2bp (synaptojanin 2 binding protein): enables, ISO

Identifier: GO:0070699
Parent terms: is a activin receptor binding
